Organism: Rattus norvegicus
Source: Rat Genome Database, Mammalian Phenotype annotations

Genes whose perturbation gives this phenotype (1):
- Tmem67 (transmembrane protein 67): PMID:19515853

Phenotype: short sperm flagellum
decreased length of the whiplike posterior filiform portion of the spermatozoon that provides sperm motility
Identifier: MP:0009239
Synonyms: decreased sperm flagellum length; short sperm tail; truncated sperm flagellum
Parent terms: is a abnormal sperm flagellum morphology
